Disease: contractures, pterygia, and spondylocarpotarsal fusion syndrome 1A
Species: Homo sapiens
Database: GenCC gene-disease validity submissions
Identifier: MONDO:0008338

Genes (1):
- MYH3 (myosin heavy chain 3): supportive (autosomal dominant, Orphanet) PMID:25957469
